Relations of Homo sapiens HSF1 in curated interaction databases, through Pathway Commons

HSF1 interacts with AAMP (BioGRID) [PMID 22863883]; AAR2 (BioGRID) [PMID 36339263]; AARS1 (BioGRID) [PMID 22863883]; ABCF1 (BioGRID) [PMID 36339263]; ACLY (BioGRID) [PMID 36339263]; ACTA1 (BioGRID) [PMID 36339263]; ACTB (BioGRID) [PMID 35831314, 36339263]; ACTN4 (BioGRID) [PMID 35831314]; AGO2 (BioGRID) [PMID 35831314]; AGPAT1 (BioGRID) [PMID 36339263]; AHCY (BioGRID) [PMID 36339263]; AK6 (HPRD) [PMID 10821850]; AKR7A2 (BioGRID) [PMID 36339263]; ALB (BioGRID) [PMID 36339263]; ALDOA (BioGRID) [PMID 36339263]; ALYREF (BioGRID) [PMID 36339263]; ANKMY2 (BioGRID) [PMID 22863883]; ARGLU1 (BioGRID) [PMID 36339263]; ARPC1B (BioGRID) [PMID 22863883]; ATF1 (BioGRID) [PMID 36339263]; ATG16L2 (BioGRID) [PMID 36339263]; ATP1A1 (BioGRID) [PMID 36339263]; ATP5F1A (BioGRID) [PMID 36339263]; ATP5F1C (BioGRID) [PMID 36339263]; ATP5PO (BioGRID) [PMID 36339263].
HSF1 interacts with ATXN2 (BioGRID) [PMID 35831314]; ATXN2L (BioGRID) [PMID 36339263]; BAG1 (BioGRID) [PMID 33961781]; BAG2 (BioGRID) [PMID 33961781]; BAG3 (IntAct/BioGRID) [PMID 23824909, 25036637, 27173435]; BAG4 (IntAct/BioGRID) [PMID 28514442, 33961781]; BAG5 (BioGRID) [PMID 36339263]; BCLAF1 (BioGRID) [PMID 36339263]; BRSK1 (BioGRID) [PMID 36339263]; BTF3L4 (BioGRID) [PMID 22863883]; BTRC (BioGRID) [PMID 18794143]; BUB1 (IntAct/BioGRID) [PMID 27173435]; BUB3 (BioGRID) [PMID 36339263]; C1QBP (BioGRID) [PMID 36339263]; CALU (BioGRID) [PMID 22863883]; CAMK2A (HPRD) [PMID 11447121]; CAND1 (BioGRID) [PMID 36339263]; CARMIL1 (IntAct/BioGRID) [PMID 27173435]; CAT (BioGRID) [PMID 36339263]; CBLN4 (BioGRID) [PMID 36339263]; CBS (BioGRID) [PMID 22863883]; CC2D2B (BioGRID) [PMID 36339263]; CDC20 (BioGRID) [PMID 18059335, 18794143]; CDK6 (IntAct/BioGRID) [PMID 22094256]; CEBPB (BioGRID/HPRD) [PMID 11801594].
HSF1 interacts with CEP63 (IntAct) [PMID 31413325]; CFAP20 (IntAct/BioGRID) [PMID 27173435]; CHD3 (BioGRID) [PMID 17922035]; CHST10 (IntAct/BioGRID) [PMID 21988832]; CHTOP (BioGRID) [PMID 36339263]; CLTC (BioGRID) [PMID 36339263]; CNTNAP4 (BioGRID) [PMID 36339263]; CPLANE1 (BioGRID) [PMID 36339263]; CPOX (BioGRID) [PMID 36339263]; CREBBP (BIND/BioGRID/HPRD) [PMID 14960326]; CSE1L (BioGRID) [PMID 36339263]; CSNK2A1 (HPRD) [PMID 12659875]; CTPS2 (BioGRID) [PMID 22863883]; DAXX (BioGRID/HPRD) [PMID 15016915, 20620219]; DCAF7 (IntAct/BioGRID) [PMID 27173435]; DCD (BioGRID) [PMID 36339263]; DDB1 (BioGRID) [PMID 36339263]; DDX1 (BioGRID) [PMID 36339263]; DDX27 (BioGRID) [PMID 35271311]; DDX3X (BioGRID) [PMID 36339263]; DECR2 (BioGRID) [PMID 36339263]; DENND5B (BioGRID) [PMID 22939629]; DHCR7 (BioGRID) [PMID 36339263]; DHPS (BioGRID) [PMID 22863883]; DHRS4 (BioGRID) [PMID 36339263].
HSF1 interacts with DHX15 (BioGRID) [PMID 36339263]; DHX30 (BioGRID) [PMID 36339263]; DHX9 (BioGRID) [PMID 35831314, 36339263]; DNAJB1 (BioGRID/HPRD) [PMID 9499401, 9727490]; DNAJB4 (BioGRID) [PMID 36339263]; DPM1 (BioGRID) [PMID 36339263]; DR1 (BioGRID) [PMID 22863883]; DSC1 (BioGRID) [PMID 36339263]; DSG1 (BioGRID) [PMID 36339263]; DSP (BioGRID) [PMID 36339263]; DTD1 (BioGRID) [PMID 22863883]; EAPP (BioGRID) [PMID 28561026]; EEF1A1 (BioGRID) [PMID 36339263]; EEF1AKMT3 (BioGRID) [PMID 33961781]; EEF1D (BioGRID) [PMID 30649429]; EEF1G (IntAct/BioGRID) [PMID 21597468, 36339263]; EEF2 (BioGRID) [PMID 36339263]; EFTUD2 (IntAct/BioGRID) [PMID 27173435, 36339263]; EIF3B (BioGRID) [PMID 36339263]; EIF4A1 (BioGRID) [PMID 36339263]; EIF4E2 (BioGRID) [PMID 36339263]; EIF4ENIF1 (BioGRID) [PMID 36339263]; EIF5B (BioGRID) [PMID 36339263]; ELL3 (BioGRID) [PMID 36339263]; ENO1 (BioGRID) [PMID 36339263].
HSF1 interacts with ENO2 (IntAct/BioGRID/HPRD) [PMID 16169070]; EP300 (BioGRID) [PMID 28104499, 35906200]; EP400 (BioGRID) [PMID 35906200]; EPRS1 (BioGRID) [PMID 35831314, 36339263]; EPS15L1 (IntAct/BioGRID) [PMID 27173435]; EWSR1 (BioGRID) [PMID 36339263]; FAM98B (BioGRID) [PMID 36339263]; FBL (BioGRID) [PMID 36339263]; FBXW7 (BioGRID) [PMID 25720964, 31244938, 31409638]; FECH (BioGRID) [PMID 36339263]; FHL1 (BioGRID) [PMID 36339263]; FILIP1 (BioGRID) [PMID 21784850]; FKBP4 (BioGRID/HPRD) [PMID 9222609, 11583998]; FKBP5 (BioGRID) [PMID 9222609]; FUS (BioGRID) [PMID 36339263]; GAPDH (BioGRID) [PMID 35831314, 36339263]; GAPVD1 (IntAct/BioGRID) [PMID 27173435]; GIGYF2 (BioGRID) [PMID 36339263]; GON7 (BioGRID) [PMID 22863883]; GOPC (BioGRID) [PMID 22863883]; GSK3A (HPRD) [PMID 12665592]; GSK3B (BioGRID) [PMID 31244938, 32905882]; GTF2A2 (HPRD) [PMID 11005381]; GTF2B (BioGRID/HPRD) [PMID 11005381]; GTF2I (BioGRID) [PMID 36339263].
HSF1 interacts with GTF3C2 (BioGRID) [PMID 36339263]; GTF3C3 (BioGRID) [PMID 36339263]; GTF3C4 (IntAct/BioGRID) [PMID 27173435]; H1-2 (BioGRID) [PMID 36339263]; H2AC14 (BioGRID) [PMID 35271311]; H2AC20 (BioGRID) [PMID 36339263]; H2AJ (BioGRID) [PMID 35271311]; H2BC21 (BioGRID) [PMID 36339263]; H3C1 (BioGRID) [PMID 35906200]; H3C10 (BioGRID) [PMID 35906200]; H3C11 (BioGRID) [PMID 35906200]; H3C12 (BioGRID) [PMID 35906200]; H3C2 (BioGRID) [PMID 35906200]; H3C3 (BioGRID) [PMID 35906200]; H3C4 (BioGRID) [PMID 35906200]; H3C6 (BioGRID) [PMID 35906200]; H3C7 (BioGRID) [PMID 35906200]; H3C8 (BioGRID) [PMID 35906200]; H4C1 (BioGRID) [PMID 36339263]; H4C11 (BioGRID) [PMID 36339263]; H4C12 (BioGRID) [PMID 36339263]; H4C13 (BioGRID) [PMID 36339263]; H4C14 (BioGRID) [PMID 36339263]; H4C15 (BioGRID) [PMID 36339263]; H4C16 (BioGRID) [PMID 36339263].
HSF1 interacts with H4C2 (BioGRID) [PMID 36339263]; H4C3 (BioGRID) [PMID 36339263]; H4C4 (BioGRID) [PMID 36339263]; H4C5 (BioGRID) [PMID 36339263]; H4C6 (BioGRID) [PMID 36339263]; H4C8 (BioGRID) [PMID 36339263]; H4C9 (BioGRID) [PMID 36339263]; HACD3 (BioGRID) [PMID 36339263]; HDAC1 (BioGRID) [PMID 17922035, 19793920]; HDAC2 (BioGRID) [PMID 17922035, 19793920]; HECTD3 (BioGRID) [PMID 36339263]; HELZ (BioGRID) [PMID 36339263]; HNRNPA1 (BioGRID) [PMID 35831314, 36339263]; HNRNPA2B1 (BioGRID) [PMID 35831314, 36339263]; HNRNPAB (BioGRID) [PMID 35831314]; HNRNPCL1 (BioGRID) [PMID 36339263]; HNRNPD (BioGRID) [PMID 35831314, 36339263]; HNRNPH1 (BioGRID) [PMID 36339263]; HNRNPL (BioGRID) [PMID 35831314]; HNRNPR (BioGRID) [PMID 35831314]; HNRNPU (BioGRID) [PMID 35831314, 36339263]; HNRNPUL1 (BioGRID) [PMID 36339263]; HRNR (BioGRID) [PMID 36339263]; HSBP1 (BioGRID/HPRD) [PMID 9649501]; HSD17B12 (BioGRID) [PMID 36339263].
HSF1 interacts with HSF2 (IntAct/DIP/BioGRID/HPRD) [PMID 12813038, 25036637, 26186194, 26496610, 26727490, 28514442 and 2 more]; HSF2BP (BioGRID) [PMID 33961781]; HSF4 (IntAct/BioGRID) [PMID 25036637, 33961781]; HSP90AA1 (BioGRID/HPRD) [PMID 9222609, 11583998, 12621024, 16278218, 18599869, 20885985 and 3 more]; HSP90AB1 (BioGRID) [PMID 26517842, 36114006, 36339263]; HSP90B1 (BioGRID) [PMID 36339263]; HSPA1A (BioGRID/HPRD) [PMID 1628823, 9499401, 9699716, 21784850, 33961781, 35831314 and 1 more]; HSPA1B (BioGRID/HPRD) [PMID 1628823, 9499401, 9699716, 21784850, 33961781, 35831314 and 1 more]; HSPA1L (IntAct/BioGRID) [PMID 27173435]; HSPA2 (BioGRID) [PMID 33961781]; HSPA4 (BioGRID) [PMID 1628823, 9222609, 14532117, 20565132, 36339263]; HSPA4L (IntAct/BioGRID) [PMID 25036637, 36339263]; HSPA5 (BioGRID) [PMID 36339263]; HSPA7 (BioGRID) [PMID 9499401, 9699716, 21784850, 33961781, 35831314, 36339263]; HSPA8 (IntAct/BioGRID/HPRD) [PMID 7639722, 16293251, 28514442, 33961781, 35831314, 36339263]; HSPA9 (BioGRID) [PMID 36339263]; HSPB1 (IntAct/BioGRID) [PMID 19597476, 25036637]; HSPB2 (BioGRID) [PMID 19597476]; HSPBP1 (IntAct/BioGRID/HPRD) [PMID 9727490, 25036637, 27173435, 28514442, 33961781, 36339263]; HSPH1 (BioGRID) [PMID 36339263]; HYPK (BioGRID) [PMID 23272104]; IER5 (IntAct) [PMID 25816751, 26496226]; IGLL5 (BioGRID) [PMID 36339263]; ILF2 (BioGRID) [PMID 35831314, 36339263]; ILF3 (BioGRID) [PMID 35831314, 36339263].
HSF1 interacts with IMMT (BioGRID) [PMID 36339263]; IPO11 (BioGRID) [PMID 22863883]; IPO5 (BioGRID) [PMID 36339263]; IRS4 (BioGRID) [PMID 36339263]; ITGB3BP (IntAct) [PMID 32814053]; IVNS1ABP (IntAct/BioGRID) [PMID 27173435]; JUP (BioGRID) [PMID 36339263]; KAT5 (BioGRID) [PMID 35906200]; KCNAB2 (BioGRID) [PMID 36339263]; KLF15 (IntAct) [PMID 32814053]; KPNA3 (IntAct/BioGRID) [PMID 25036637, 27173435]; KPNA4 (IntAct/BioGRID) [PMID 25036637, 27173435]; KPNB1 (BioGRID) [PMID 36339263]; KXD1 (BioGRID) [PMID 33961781]; LARP1 (BioGRID) [PMID 36339263]; LDHA (BioGRID) [PMID 36339263]; LDHAL6B (BioGRID) [PMID 36339263]; LDHB (BioGRID) [PMID 36339263]; LMNA (IntAct) [PMID 25425574]; LPIN1 (IntAct) [PMID 32814053]; LRPPRC (BioGRID) [PMID 36339263]; LRRC59 (BioGRID) [PMID 36339263]; LRSAM1 (BioGRID) [PMID 22863883]; LTF (BioGRID) [PMID 36339263]; LURAP1L (IntAct/BioGRID) [PMID 26186194, 28514442, 33961781].
HSF1 interacts with LYZ (BioGRID) [PMID 36339263]; MAD2L1 (BioGRID) [PMID 18794143]; MAP7D3 (BioGRID) [PMID 36339263]; MAPK1 (BioGRID) [PMID 10747973]; MAPK3 (BIND/BioGRID/HPRD) [PMID 8940068, 9155018, 31244938]; MAPK8 (IntAct/DIP/BioGRID/HPRD) [PMID 10747973, 27043084]; MAPK9 (HPRD) [PMID 11527157]; MAPKAPK2 (IntAct/BioGRID/HPRD) [PMID 16278218]; MAPRE2 (IntAct/BioGRID) [PMID 27173435]; MATR3 (BioGRID) [PMID 36339263]; MCM2 (IntAct/BioGRID) [PMID 27173435]; MCM3 (BioGRID) [PMID 36339263]; MCM4 (IntAct/BioGRID) [PMID 27173435]; MCM6 (IntAct/BioGRID) [PMID 27173435]; MINK1 (IntAct) [PMID 25816751]; MNS1 (IntAct/BioGRID) [PMID 27173435]; MOGS (BioGRID) [PMID 36339263]; MRPL4 (BioGRID) [PMID 36339263]; MRPS27 (BioGRID) [PMID 36339263]; MRPS34 (BioGRID) [PMID 36339263]; MSTO1 (BioGRID) [PMID 36339263]; MTA1 (BioGRID) [PMID 17922035]; MTHFD1 (BioGRID) [PMID 36339263]; MTMR2 (BioGRID) [PMID 22863883]; MYH13 (IntAct/BioGRID) [PMID 26496610].
HSF1 interacts with NCBP1 (BioGRID) [PMID 35831314]; NCL (BioGRID) [PMID 35831314, 36339263]; NCOA6 (BIND/BioGRID) [PMID 14960326]; NDUFS2 (BioGRID) [PMID 36339263]; NEDD4 (BioGRID) [PMID 26503960]; NIPSNAP2 (BioGRID) [PMID 36339263]; NIT2 (BioGRID) [PMID 36339263]; NME2 (IntAct/BioGRID) [PMID 25036637]; NME4 (BioGRID) [PMID 36339263]; NPAS1 (BioGRID) [PMID 33961781]; NPM1 (BioGRID) [PMID 36339263]; NSRP1 (BioGRID) [PMID 35831314]; NSUN2 (BioGRID) [PMID 35831314]; OLA1 (BioGRID) [PMID 36339263]; OTUB1 (BioGRID) [PMID 36339263]; PABPC1 (BioGRID) [PMID 35831314]; PABPC4 (BioGRID) [PMID 35831314]; PABPN1 (BioGRID) [PMID 35831314]; PAK5 (BioGRID) [PMID 36339263]; PARP1 (BioGRID) [PMID 36339263]; PCBP1 (BioGRID) [PMID 36339263]; PCGF2 (BioGRID) [PMID 18211895]; PCLAF (BioGRID) [PMID 22863883]; PCNA (BioGRID) [PMID 36339263]; PDCL (BioGRID) [PMID 36339263].
HSF1 interacts with PDGFRB (BioGRID) [PMID 36339263]; PDK3 (BioGRID) [PMID 31244938]; PDZRN3 (BioGRID) [PMID 36339263]; PECR (BioGRID) [PMID 36339263]; PGAM5 (BioGRID) [PMID 36339263]; PIGR (BioGRID) [PMID 36339263]; PIM2 (BioGRID) [PMID 31409638]; PKM (IntAct/BioGRID) [PMID 24606918, 36339263]; PKP1 (BioGRID) [PMID 36339263]; PLIN3 (BioGRID) [PMID 22863883]; PLK1 (IntAct/BioGRID) [PMID 18794143, 27173435, 35906200]; PML (BioGRID) [PMID 34795231]; POLR3H (BioGRID) [PMID 33961781]; POM121C (BioGRID) [PMID 36339263]; PPID (BioGRID) [PMID 9222609]; PPP2CB (BioGRID) [PMID 36339263]; PPP2R5A (BioGRID) [PMID 36339263]; PRKAB2 (IntAct) [PMID 25425574]; PRKCQ (IntAct) [PMID 23352416]; PRKDC (BioGRID/HPRD) [PMID 9325337]; PRMT5 (IntAct) [PMID 32814053]; PRPF40A (BioGRID) [PMID 36339263]; PRPF8 (BioGRID) [PMID 28515276, 36339263]; PRPS2 (BioGRID) [PMID 36339263]; PRRC2B (BioGRID) [PMID 36339263].
HSF1 interacts with PSMD1 (BioGRID) [PMID 36339263]; PSMD10 (BioGRID) [PMID 25905985, 36339263]; PSMD2 (BioGRID) [PMID 36339263]; PTGES3 (BioGRID/HPRD) [PMID 9222609, 9727490, 23022381]; PTMA (BioGRID) [PMID 36339263]; QPCTL (BioGRID) [PMID 36339263]; RAB28 (IntAct/BioGRID) [PMID 27173435]; RACK1 (BioGRID) [PMID 36339263]; RALBP1 (BioGRID) [PMID 12621024]; RAN (BioGRID) [PMID 36339263]; RANBP2 (BioGRID) [PMID 36339263]; RARA (BioGRID) [PMID 36339263]; RBAK (BioGRID) [PMID 36339263]; RBM25 (BioGRID) [PMID 36339263]; RBMX (BioGRID) [PMID 36339263]; RCN2 (BioGRID) [PMID 36339263]; REPS1 (HPRD) [PMID 12621024]; RNF17 (BioGRID) [PMID 36339263]; RNF20 (BioGRID) [PMID 30649429]; RO60 (BioGRID) [PMID 35831314]; RPL10A (BioGRID) [PMID 36339263]; RPL12 (BioGRID) [PMID 36339263]; RPL13 (BioGRID) [PMID 36339263]; RPL18 (BioGRID) [PMID 36339263]; RPL3 (BioGRID) [PMID 36339263].
HSF1 interacts with RPL4 (BioGRID) [PMID 36339263]; RPL6 (BioGRID) [PMID 36339263]; RPL7 (BioGRID) [PMID 36339263]; RPL7A (BioGRID) [PMID 36339263]; RPL8 (BioGRID) [PMID 36339263]; RPLP0 (BioGRID) [PMID 35831314, 36339263]; RPRD1A (BioGRID) [PMID 22863883]; RPS16 (BioGRID) [PMID 36339263]; RPS18 (BioGRID) [PMID 36339263]; RPS2 (BioGRID) [PMID 36339263]; RPS27A (BioGRID) [PMID 36339263]; RPS3 (BioGRID) [PMID 35831314, 36339263]; RPS3A (BioGRID) [PMID 35831314, 36339263]; RPS4X (BioGRID) [PMID 36339263]; RPS6 (BioGRID) [PMID 36339263]; RPS8 (BioGRID) [PMID 36339263]; RPS9 (BioGRID) [PMID 35831314]; RPSA (BioGRID) [PMID 36339263]; RPTOR (DIP) [PMID 27043084]; RPUSD4 (IntAct) [PMID 32814053]; RTL9 (IntAct/BioGRID) [PMID 27173435]; S100A6 (BioGRID) [PMID 33961781]; S100A8 (BioGRID) [PMID 36339263]; S100A9 (BioGRID) [PMID 36339263]; SCGB1A1 (IntAct) [PMID 32814053].
HSF1 interacts with SCO1 (BioGRID) [PMID 36339263]; SEMA4F (BioGRID) [PMID 36339263]; SERBP1 (BioGRID) [PMID 36339263]; SERPINB3 (BioGRID) [PMID 36339263]; SETX (BioGRID) [PMID 36339263]; SF3B3 (BioGRID) [PMID 36339263]; SFPQ (BioGRID) [PMID 36339263]; SFXN1 (BioGRID) [PMID 36339263]; SIRT1 (BioGRID) [PMID 19229036]; SLC25A1 (BioGRID) [PMID 36339263]; SLC25A10 (BioGRID) [PMID 36339263]; SLC25A11 (BioGRID) [PMID 36339263]; SLC25A3 (BioGRID) [PMID 36339263]; SLC25A5 (BioGRID) [PMID 36339263]; SLC25A6 (BioGRID) [PMID 36339263]; SMARCA4 (BioGRID/HPRD) [PMID 11486022, 20353823, 21079652]; SMARCB1 (BioGRID) [PMID 11486022]; SMC1A (IntAct/BioGRID) [PMID 27173435]; SMC6 (IntAct/BioGRID) [PMID 27173435]; SNRNP200 (BioGRID) [PMID 36339263]; SPAG9 (IntAct/BioGRID) [PMID 27173435]; SRA1 (BioGRID) [PMID 35831314]; SRP9 (BioGRID) [PMID 22863883]; SRSF1 (BioGRID) [PMID 36339263]; SRSF2 (BioGRID) [PMID 36339263].
HSF1 interacts with SRSF6 (BioGRID) [PMID 36339263]; SRSF7 (BioGRID) [PMID 36339263]; STAT1 (BioGRID/HPRD) [PMID 9880553]; STIP1 (HPRD) [PMID 9727490]; STRAP (BioGRID) [PMID 18451878]; STUB1 (IntAct/BioGRID/HPRD) [PMID 14532117, 16293251, 23344957, 36339263]; SUB1 (HPRD) [PMID 11005381]; SUMO1 (IntAct/DIP/BioGRID/HPRD) [PMID 12665592, 19684601, 22748127]; SUMO3 (HPRD) [PMID 15576338]; SURF2 (BioGRID) [PMID 22863883]; SYMPK (BioGRID/HPRD) [PMID 14707147]; SYNCRIP (BioGRID) [PMID 35831314]; TAF1 (HPRD) [PMID 11005381]; TAF7 (HPRD) [PMID 11005381]; TAF9 (BioGRID/HPRD) [PMID 10821850]; TARS1 (BioGRID) [PMID 36339263]; TBP (BioGRID/HPRD) [PMID 11005381]; TECR (BioGRID) [PMID 36339263]; THRAP3 (BioGRID) [PMID 36339263]; TIMM29 (BioGRID) [PMID 36339263]; TIMM50 (BioGRID) [PMID 36339263]; TMEM185A (IntAct) [PMID 32814053]; TMSB4X (BioGRID) [PMID 36339263]; TOMM40 (BioGRID) [PMID 36339263]; TOP1 (BioGRID) [PMID 36339263].
HSF1 interacts with TOP2A (BioGRID) [PMID 36339263]; TP53 (BioGRID) [PMID 32097779]; TPM3 (BioGRID) [PMID 33961781]; TPRKB (BioGRID) [PMID 22863883]; TPT1 (BioGRID) [PMID 35831314]; TRA2A (BioGRID) [PMID 36339263]; TRA2B (BioGRID) [PMID 36339263]; TRAP1 (BioGRID) [PMID 36339263]; TRIM11 (BioGRID) [PMID 30563406]; TRIM24 (BioGRID) [PMID 35906200]; TRIM33 (BioGRID) [PMID 35906200]; TRIM67 (BioGRID) [PMID 36215168]; TRMT10C (BioGRID) [PMID 36339263]; TRRAP (BioGRID) [PMID 35906200]; TSSC4 (BioGRID) [PMID 28561026]; TTC5 (IntAct) [PMID 18451878]; TUBA1B (BioGRID) [PMID 36339263]; TUBB (BioGRID) [PMID 36339263]; TUFM (BioGRID) [PMID 36339263]; U2AF1 (BioGRID) [PMID 36339263]; UBA52 (BioGRID) [PMID 36339263]; UBB (BioGRID) [PMID 36339263]; UBC (BioGRID) [PMID 36339263]; UBE2I (BioGRID) [PMID 19684601]; UBE3A (BioGRID) [PMID 22863883].
HSF1 interacts with UQCRC2 (BioGRID) [PMID 36339263]; USP15 (IntAct/BioGRID) [PMID 27173435]; VCP (BioGRID) [PMID 35271311, 36339263]; VDAC2 (BioGRID) [PMID 36339263]; WDR59 (BioGRID) [PMID 33961781]; WDR88 (IntAct) [PMID 32814053]; XRCC5 (BioGRID/HPRD) [PMID 9325337, 36339263]; XRCC6 (BioGRID/HPRD) [PMID 11162511]; XRN2 (BioGRID) [PMID 36339263]; YBX1 (BioGRID) [PMID 35831314, 36339263]; YWHAE (IntAct/HPRD) [PMID 12917326, 15364926]; YWHAQ (BioGRID) [PMID 36339263]; YWHAZ (BioGRID/HPRD) [PMID 15364926, 36339263]; ZC3H11A (BioGRID) [PMID 36339263]; ZFYVE9 (BioGRID) [PMID 36339263]; ZNF232 (IntAct) [PMID 32814053]; ZNF598 (BioGRID) [PMID 36339263]; ZPR1 (BioGRID) [PMID 22863883].
HSF1 is in a complex with HSF2 (CORUM) [PMID 16336210]; YWHAE (CORUM) [PMID 15364926].